GO term: negative regulation of cell migration involved in sprouting angiogenesis
Species: Rattus norvegicus
Database: Gene Ontology annotations
Description: Any process that decreases the frequency, rate or extent of cell migration involved in sprouting angiogenesis. Cell migration involved in sprouting angiogenesis is the orderly movement of endothelial cells into the extracellular matrix in order to form new blood vessels contributing to the process of sprouting angiogenesis.
Identifier: GO:0090051
Parent terms: is a negative regulation of blood vessel endothelial cell migration; is a regulation of cell migration involved in sprouting angiogenesis
Regulates: negatively regulates cell migration involved in sprouting angiogenesis
Aspect: biological process
Evidence codes: IDA direct assay; IEA electronic annotation; IMP mutant phenotype; ISO sequence orthology; ISS sequence or structural similarity

Genes annotated directly (7):
- Notch1 (notch receptor 1): involved in, ISS; IEA; ISO
- Mir16-2 (microRNA 16-2): acts upstream of, ISO | involved in, ISO
- Rhoa (ras homolog family member A): acts upstream of or within, ISO
- Stard13 (StAR-related lipid transfer domain containing 13): acts upstream of or within, ISO
- Mir15b (microRNA 15b): involved in, IDA (occurs in endothelial cell of umbilical vein; happens during cellular response to hypoxia) PMID:22613985
- Map2k5 (mitogen activated protein kinase kinase 5): involved in, IMP PMID:20551324
- Pik3r2 (phosphoinositide-3-kinase regulatory subunit 2): involved in, IMP PMID:25652288

Genes annotated directly: involved in, IEA; ISO (6):
Card10, Tbxa2r, Thbs1, Hdac5, Klf4, Mmrn2

Genes annotated directly: involved in, ISO (24):
- Mir497 (microRNA 497)
- Mir494 (microRNA 494)
- Mir410 (microRNA 410)
- Itgb1bp1 (integrin subunit beta 1 binding protein 1)
- Meox2 (mesenchyme homeobox 2)
- Mir22 (microRNA 22)
- Mir196a2 (microRNA 196a-2)
- Mir19b1 (microRNA 19b-1)
- Mir503 (microRNA 503)
- Mir206 (microRNA 206)
- Mir322 (microRNA 322)
- Mir146a (microRNA 146a)
- Mir221 (microRNA 221)
- Mir20a (microRNA 20a)
- Mir196a1 (microRNA 196a-1)
- Mir193a (microRNA 193a)
- Mir361 (microRNA 361)
- Mir322-2 (microRNA mir-322-2)
- Pdcd10 (programmed cell death 10)
- Mir19b2 (microRNA 19b-2)
- Dll4 (delta like canonical Notch ligand 4)
- Spred1 (sprouty-related, EVH1 domain containing 1)
- Mir503-2 (microRNA mir-503-2)
- Mir26a1 (microRNA 26a-1)

Genes annotated directly: acts upstream of, ISO (7):
Mir199a2 Mir200c Mir205 Mirlet7a-2 Mirlet7a1 Mirlet7c-1 Mirlet7c-2
